BRCA1-C complex (GO:0070533)
Homo sapiens, miEAA, GO Annotations indirect mature

microRNAs (165):
hsa-miR-1-3p, hsa-miR-10b-5p, hsa-miR-1182, hsa-miR-1200, hsa-miR-1227-3p, hsa-miR-122b-3p, hsa-miR-1236-5p, hsa-miR-1247-3p, hsa-miR-1252-3p, hsa-miR-125a-3p, hsa-miR-1292-5p, hsa-miR-1296-3p, hsa-miR-1297, hsa-miR-1304-3p, hsa-miR-130b-5p, hsa-miR-132-3p, hsa-miR-146a-5p, hsa-miR-15a-5p, hsa-miR-16-5p, hsa-miR-181a-5p, hsa-miR-182-5p, hsa-miR-1827, hsa-miR-185-5p, hsa-miR-186-5p, hsa-miR-192-5p,
hsa-miR-193b-3p, hsa-miR-1976, hsa-miR-19a-3p, hsa-miR-19b-3p, hsa-miR-20b-5p, hsa-miR-21-3p, hsa-miR-21-5p, hsa-miR-210-3p, hsa-miR-2110, hsa-miR-212-3p, hsa-miR-215-5p, hsa-miR-23a-5p, hsa-miR-23b-5p, hsa-miR-24-3p, hsa-miR-25-5p, hsa-miR-26a-5p, hsa-miR-26b-5p, hsa-miR-30a-5p, hsa-miR-3124-3p, hsa-miR-3150b-3p, hsa-miR-3160-5p, hsa-miR-3174, hsa-miR-3175, hsa-miR-335-3p, hsa-miR-335-5p,
hsa-miR-34a-5p, hsa-miR-373-3p, hsa-miR-375-3p, hsa-miR-377-5p, hsa-miR-3925-5p, hsa-miR-3929, hsa-miR-3942-3p, hsa-miR-4261, hsa-miR-4271, hsa-miR-4279, hsa-miR-4306, hsa-miR-4324, hsa-miR-4446-5p, hsa-miR-4465, hsa-miR-4478, hsa-miR-4481, hsa-miR-4496, hsa-miR-4510, hsa-miR-4524b-3p, hsa-miR-455-3p, hsa-miR-4633-3p, hsa-miR-4639-3p, hsa-miR-4640-5p, hsa-miR-4644, hsa-miR-4649-3p,
hsa-miR-4689, hsa-miR-4722-3p, hsa-miR-4722-5p, hsa-miR-4723-5p, hsa-miR-4725-3p, hsa-miR-4726-3p, hsa-miR-4726-5p, hsa-miR-4727-5p, hsa-miR-4745-5p, hsa-miR-4753-3p, hsa-miR-4755-5p, hsa-miR-4760-3p, hsa-miR-4765, hsa-miR-4768-3p, hsa-miR-4768-5p, hsa-miR-4769-3p, hsa-miR-4784, hsa-miR-483-3p, hsa-miR-484, hsa-miR-485-3p, hsa-miR-485-5p, hsa-miR-491-5p, hsa-miR-498-5p, hsa-miR-5006-3p, hsa-miR-500b-3p,
hsa-miR-5093, hsa-miR-511-5p, hsa-miR-5186, hsa-miR-539-3p, hsa-miR-544a, hsa-miR-544b, hsa-miR-550b-2-5p, hsa-miR-5584-5p, hsa-miR-5698, hsa-miR-604, hsa-miR-6077, hsa-miR-6086, hsa-miR-610, hsa-miR-6127, hsa-miR-6129, hsa-miR-6130, hsa-miR-6133, hsa-miR-642a-5p, hsa-miR-647, hsa-miR-6499-3p, hsa-miR-6500-5p, hsa-miR-6501-3p, hsa-miR-6512-5p, hsa-miR-6516-5p, hsa-miR-658,
hsa-miR-660-3p, hsa-miR-665, hsa-miR-6727-3p, hsa-miR-6731-5p, hsa-miR-6747-3p, hsa-miR-6760-5p, hsa-miR-6762-3p, hsa-miR-6762-5p, hsa-miR-6780b-5p, hsa-miR-6791-3p, hsa-miR-6794-3p, hsa-miR-6795-5p, hsa-miR-6796-3p, hsa-miR-6802-3p, hsa-miR-6808-5p, hsa-miR-6809-3p, hsa-miR-6817-5p, hsa-miR-6829-3p, hsa-miR-6830-3p, hsa-miR-6833-3p, hsa-miR-6842-3p, hsa-miR-6845-5p, hsa-miR-6858-5p, hsa-miR-6869-5p, hsa-miR-6870-5p,
hsa-miR-6872-3p, hsa-miR-6873-5p, hsa-miR-6874-5p, hsa-miR-6884-5p, hsa-miR-6887-5p, hsa-miR-6893-5p, hsa-miR-7111-5p, hsa-miR-7113-5p, hsa-miR-7160-5p, hsa-miR-766-5p, hsa-miR-7702, hsa-miR-8085, hsa-miR-940, hsa-miR-99a-3p, hsa-miR-99b-3p
